# Melarsoprol

Organism: Homo sapiens
Source: Harmonizome dataset CTD Gene-Chemical Interactions
Set type: chemical
Association: gene-chemical associations by manual literature curation
Measurement: association by literature curation

A triazine that has formula C12H15AsN6OS2. (Chemical Entities of Biological Interest Ontology, CHEBI_6729)

Genes (10):
- BCL2 (BCL2 apoptosis regulator)
- CASP3 (caspase 3)
- CYP2C19 (cytochrome P450 family 2 subfamily C member 19)
- CYP2C9 (cytochrome P450 family 2 subfamily C member 9)
- CYP2D6 (cytochrome P450 family 2 subfamily D member 6 (gene/pseudogene))
- CYP3A4 (cytochrome P450 family 3 subfamily A member 4)
- NFKB1 (nuclear factor kappa B subunit 1)
- PARP1 (poly(ADP-ribose) polymerase 1)
- RELA (RELA proto-oncogene, NF-kB subunit)
- RIPK1 (receptor interacting serine/threonine kinase 1)

Link: http://ctdbase.org/detail.go?type=chem&acc=D008549
